# ATF2 (activating transcription factor 2) (part 2 of 2)

Organism: Homo sapiens
Source: UniBind robust binding sites
Method: ChIP-seq peaks with a well-placed motif match, within 1000 bases of a transcription start site; from most of the collection's experiments

Genes with a site, most supported first, continued:
AC115618.1, LOC100420089, ZXDA, ZC3H12B, SNX12, HDX, ZNF711, SATL1, RNU6-587P, ACSL4, RTL9, PAK3, ALG13, LOC124905291, ASS1P5, PFDN4P3, CUL4B, CHCHD2P1, ENSG00000234748, EOLA2, EOLA2-DT, ENSG00000270916, HCFC1, TMEM187, FAM3A,
ENSG00000243485, MIR1302-2, TTLL10, TTLL10-AS1, MXRA8, ATAD3B, PRKCZ, ARHGEF16, ICMT-DT, KLHL21, AL359881.2, CAMTA1, Z98884.1, TNFRSF9, ENSG00000227634, SLC45A1, MIR34A, ENSG00000233268, PRAMEF1, PRAMEF2, FHAD1, EPHA2, ENSG00000227959, AL451042.1, ARHGEF19-AS1,
ENSG00000236698, RNU1-2, ENSG00000158747, MICOS10, MICOS10-DT, ENSG00000270136, ENSG00000228823, ENSG00000283234, ASAP3, ENSG00000229239, AUNIP, AL033528.2, ENSG00000252190, LOC124900433, DHDDS, ENSG00000229247, ENSG00000235069, TMEM222, FCN3, LOC105376892, SMPDL3B, TAF12, AL360012.1, RNU11, AL137076.1,
AL137027.1, ENSG00000284543, IQCC, ENSG00000224066, AL122010.1, MRPS15, AC117945.1, LOC124904023, MIR5581, UTP11, AL354702.2, MACF1, AL442071.1, TMCO2, ZFP69B, ZFP69B-DT, AL031985.3, SCMH1, LOC107984948, PLK3, POMGNT1, TMEM275, ENSG00000225762, CDKN2C, ZYG11B,
RPS13P2, TTC4, PARS2, RPL23AP85, LINC01748, LOC101926964, NFIA, KANK4, AC099794.1, LEPR, PDE4B, RNU6-586P, COX6B1P7, DEPDC1-AS1, CTH, SNORD45B, RNA5SP20, DNASE2B, ZNHIT6, ENSG00000287372, GFI1, ENSG00000223896, EVI5, ENSG00000229052, DR1,
ENSG00000223745, RPL21P26, RN7SKP270, ENSG00000230287, DPH5, DPH5-DT, S1PR1, RPL7L1P21, ENSG00000228076, GPSM2, MYBPHL, RBM15, RBM15-AS1, LRIF1, AL360270.3, AL355816.2, KRT18P57, ST7L, CAPZA1, LOC100421402, VANGL1, ENSG00000214204, LOC124904669, RNVU1-19, AC253572.2,
RNVU1-4, RNVU1-26, RNVU1-28, BCL9, RNVU1-1, SF3B4, MCL1, LOC107985203, RFX5, RFX5-AS1, RPS10P6, AL450992.3, LCEP1, SPRR3, RNU6-160P, ENSG00000237008, S100A2, NUP210L, THBS3-AS1, MIR92B, FDPS, METTL25B, ISG20L2, SH2D2A, OR10X1,
SPTA1, AIM2, OR10J9P, CASQ1, PEA15, ENSG00000232879, NR1I3, RNU6-481P, AL592295.5, NOS1AP, HSD17B7, ENSG00000234142, LOC101928565, ATP1B1, RPLP1P3, PRDX6-AS1, TEX50, SERPINC1, RABGAP1L-AS1, RASAL2, RASAL2-AS1, ENSG00000289432, TOR1AIP2, TEDDM1, AL354953.1,
ENSG00000289732, RGL1, ARPC5, AL158011.1, ENSG00000290066, NIBAN1, IVNS1ABP, TPR, ODR4, LINC01680, RGS2, RGS2-AS1, EEF1A1P44, AC104461.1, CSRP1, CSRP1-AS1, MIR5191, LOC100420423, TMEM183A, BTG2, BTG2-DT, ZC3H11A, ZBED6, SNRPE, LINC00303,
MDM4, DSTYK, ENSG00000203709, LINC02608, USH2A-AS2, ENSG00000229016, RPLP0P5, AL360013.3, HHIPL2, ENSG00000221406, ENAH, ENSG00000289602, CDC42BPA, LINC01641, ENSG00000183929, TMEM78, ENSG00000290037, ENSG00000213028, AL353052.1, SIPA1L2, AL355472.3, ENSG00000228044, AL160408.4, B3GALNT2, MTND4P10,
MTND4LP21, MTND3P8, HEATR1, AL359259.1, AL591721.1, AKT3, SMYD3, TFB2M, CNST, ENSG00000252011, ZNF669, ENSG00000286747, OR2T10, SH3BP5L, MIR3124, LINC02669, AL513303.1, ENSG00000291045, ENSG00000242147, ENSG00000236420, CELF2-AS2, ENSG00000289920, CDNF, HSPA14, MSANTD7,
MEIG1, ST8SIA6-AS1, MLLT10, AL513128.3, ENKUR, RPL23P11, CUL2, AL603824.1, ENSG00000290535, SEPTIN7P9, ENSG00000228882, RNU6ATAC11P, ENSG00000223910, ENSG00000271173, AL353801.2, ANTXRL, FAM170B-AS1, AC069079.1, RHOBTB1, LINC00845, DNAJC12, ACTBP14, HK1, RPL5P26, EIF4EBP2,
MIR4676, ECD, FAM149B1, RN7SL518P, KCNMA1, ENSG00000213513, AL450306.1, ZMIZ1-AS1, AL133481.1, ENSG00000259021, CCSER2, ENSG00000223993, LOC101929662, GRID1-AS1, MINPP1, IFIT3, LOC124902479, PCGF5, MYOF, PLCE1, MIR607, LOC112268065, GOT1, GOT1-DT, NANOGP6,
HPS6, ENSG00000166272, SH3PXD2A, ENSG00000237642, SMC3, SHTN1, AC023283.1, PDZD8, EIF3A, ENSG00000289126, PLEKHA1, LINC02641, RPS27P18, LINC00601, ENSG00000289087, ENSG00000289039, ENSG00000289633, VENTX, B4GALNT4, SNORA52, PNPLA2, CD81, CD81-AS1, COX6CP18, CARS1,
AC108448.3, OR51E2, OR51C1, OR51G1, OR51P1P, UBQLN3, OR56B4, ARFIP2, TIMM10B, ENSG00000283977, TPP1, AC091564.6, MRPL17, OR6A2, AC107884.2, COX6CP5, EIF3F, TRIM66, DENND2B, RN7SKP50, ENSG00000255400, PTH, LINC02683, CALCB, USH1C,
AC090099.2, SAA4, ANO3, LIN7C, BDNF-AS, MIR8087, ENSG00000281880, ENSG00000285283, ENSG00000255427, AC087277.1, MIR670HG, AC068205.1, C11orf96, SLC35C1, CKAP5, MIR6745, ENSG00000243802, SPI1, ENSG00000290402, ENSG00000255499, OR5T3, OR8J1, ZFP91, ENSG00000255073, OOSP3,
TMEM109, TMEM138, MYRF-AS1, FADS2, FADS1, FADS3, LRRN4CL, CDC42BPG, ARL2, ARL2-SNX15, PDCL2P2, CDC42EP2, FAUP4, RNU4-39P, RBM14, RBM14-RBM4, RBM4, PC, MIR3163, CDK2AP2, ENSG00000289343, GSTP1, NDUFV1, NDUFV1-DT, ACY3,
ENSG00000227834, ENSG00000254610, ENSG00000290995, TCIRG1, PPP6R3, MRGPRF, MRGPRF-AS1, ENSG00000255606, AP007216.2, CLPB, RNU6-672P, ENSG00000256347, ENSG00000256448, AP003717.1, ENSG00000227376, ENSG00000288393, ANKRD42, ANKRD42-DT, PICALM, HIKESHI, AP000654.1, SRP14P2, HEPHL1, MTCO3P15, ENSG00000287846,
ACAT1, ENSG00000289465, ZC3H12C, RNA5SP350, ENSG00000254450, ALG9, CFAP68, FDXACB1, ENSG00000258529, CRYAB, HSPB2, HSPB2-C11orf52, C11orf52, LOC105369496, AP003170.3, NXPE1, CXCR5, 7SK, CRTAM, OR6M3P, OR8F1P, OR8G2P, OR8G1, FYRD1, TIRAP-AS1,
ENSG00000255220, KDM5A, CCDC77, CCND2-AS1, ENSG00000290063, AC005840.2, SLC2A14, ENSG00000290484, KLRC2, APOLD1, DDX47, GPRC5A, RNU6-590P, ENSG00000214772, WBP11, C12orf60, AC007655.2, STRAP, EPS8, PYROXD1, ENSG00000256774, RPS27P22, SOX5, AC092794.2, TUBB4BP1,
LMNTD1, SMCO2, BMAL2-AS1, PTHLH, LINC02387, ENSG00000252204, FGD4, ASS1P14, CPNE8, ENSG00000257718, LINC02471, GXYLT1, AC079600.3, ANO6, SLC38A1, ENSG00000257906, RHEBL1, LMBR1L, FAM186B, TMBIM6, FAIM2, COX14, AC074032.1, FAM186A, SLC11A2,
RNU6-199P, SMAGP, KRT82, AC055736.1, EIF4A1P4, ENSG00000273046, CBX5, HNRNPA1, ENSG00000289154, ENSG00000258086, AC079313.2, RPL41, RBMS2, NACA, AC026120.3, R3HDM2-DT, DDIT3, LOC128125814, PGBD3P1, MON2, RXYLT1-AS1, XPOT, MRPL40P1, NTAN1P3, AC020656.1,
LGR5, TBC1D15, RNU6-1012P, GLIPR1L2, RTN4IP1P1, METTL25, CCDC59, ENSG00000258358, SLC6A15, ENSG00000257912, AC009522.1, LOC105369908, ENSG00000258271, CRADD-AS1, CEP83, CEP83-DT, ANO4, RPL9P24, GLT8D2, ENSG00000257193, CORO1C, ENSG00000256262, VPS29, PTPN11, AC026765.2,
LINC00173, FBXO21, RPS2P5, LINC02423, KDM2B, ENSG00000256742, VPS33A, ENSG00000256861, ZCCHC8, AC127002.2, ENSG00000280138, RPL22P19, TMEM132B, ENSG00000249345, AC068787.5, ENSG00000288523, AC140118.1, ENSG00000279023, ENSG00000280311, ZNF268, ENSG00000242756, ENSG00000238132, ENSG00000235205, SPATA13, AL136439.1,
KATNBL1P1, ENSG00000288542, SLC25A15, VWA8, VWA8-AS1, NRAD1, SMIM2-AS1, ENSG00000230731, RNA5SP27, GUCY1B2, TARDBPP2, ENSG00000237849, LINC00355, ENSG00000234767, RPSAP53, ENSG00000226537, RNY1P5, ENSG00000226370, BRK1P2, IPO5, FTLP8, ENSG00000287330, AL160153.1, MIR8073, SPACA7BP,
LOC105370364, ARHGEF7, AL353704.1, ATP11AUN, PCID2, CUL4A, ADPRHL1, LINC00454, OR4K5, OR4K14, RNASE12, AL355922.4, TRAJ10, AJUBA, NGDN, AP1G2-AS1, PCK2, AL096870.6, AL079343.1, MIR4307HG, ENSG00000286479, LINC02281, ENSG00000258038, G2E3-AS1, RPL12P5,
NKX2-8, RN7SKP193, DMAC2L, SAV1, ENSG00000289866, ENSG00000258535, OR7E106P, GMFB, SAMD4A, MAPK1IP1L, ACTR10, RNU6-341P, LINC01500, SIX1, AL136038.2, AL391261.4, PALS1, PLEKHH1, LOC100419668, ZFYVE26, RPL12P7, ENSG00000270975, SLC39A9, ERH, ENSG00000258689,
RBM25, AC005225.3, MIDEAS, ALDH6A1, LIN52, RNU4ATAC14P, TTLL5, ERG28, TGFB3, GPATCH2L, AC016526.4, RN7SL356P, LINC02288, DIO2, DIO2-AS1, ENSG00000258675, RNU6-835P, ENSG00000258752, CALM1, CHGA, OTUB2, AL049839.3, GSC, ENSG00000285205, ENSG00000240914,
CLMN, LINC02292, AL133467.2, CCNK, SETD3, EVL, ENSG00000258620, DLK1, MEG3, ENSG00000276919, RPL26P4, ANKRD9, EXOC3L4, AL512357.1, ENSG00000289598, IGHV3-41, ENSG00000259425, ENSG00000291163, GOLGA6L2, ENSG00000258624, GOLGA6L7, NCAPGP2, ENSG00000260382, FAN1, RNU6-466P,
AC009268.2, EMC7, PGBD4, ENSG00000270500, CDIN1, ENSG00000261635, RASGRP1, ENSG00000175779, SRP14, SRP14-DT, KNL1, ENSG00000283133, CAPN3, TP53BP1, ENSG00000250130, TRIM69, BLOC1S6, ENSG00000260170, RN7SL307P, AC090971.1, ENSG00000282100, ICE2, RORA-AS1, AC009560.1, ENSG00000259675,
ENSG00000259564, ENSG00000259498, AC007950.2, PARP16, MAP2K1, ENSG00000273851, ADPGK, SCAMP2, ENSG00000260685, ENSG00000260776, ENSG00000290665, FDPSP9, LOC100420205, AC016705.3, UBE2Q2P7, AC136698.1, ENSG00000290688, UBE2Q2P1, LINC00933, ENSG00000291028, RNU6-231P, MIR9-3HG, AC133637.2, MIR9-3, NGRN,
ENSG00000275674, BLM, ENSG00000272298, AC106028.2, AC106028.4, MIR3175, ENSG00000289464, SPATA41, ENSG00000259755, RAB11FIP3, PIGQ, NHLRC4, TBL3, ENSG00000277602, ECI1, RNU1-125P, TRAP1, PAM16, HMOX2, NMRAL1, AC012178.1, AC007218.3, LINC01290, LOC105371090, ENSG00000241932,
U95743.1, TMC5, CCP110, THUMPD1, ACSM3, LYRM1, DCUN1D3, ERI2, VWA3A, LOC105371129, RNU6-159P, AC145285.6, ENSG00000198106, ENSG00000289029, CDIPT, CDIPTOSP, AC120114.2, PPP4C, HSD3B7, KAT8, AC135050.5, AC009088.3, VN1R65P, ENSG00000261475, VN1R67P,
ENSG00000261457, ENSG00000259856, ENSG00000260909, IRX6, GNAO1-DT, MT2A, ADGRG3, AC092138.1, ENSG00000261234, AC012325.1, ENSG00000260851, RIPOR1, VAC14, ATXN1L, IST1, WWOX-AS1, LOC112268165, MAF, LINC01228, AC022166.2, AC092718.4, ATMIN, C16orf46, ENSG00000245059, GAN,
ENSG00000289067, CMIP, RN7SL134P, AC092127.1, IRF8, ENSG00000260420, AC134312.6, ZC3H18, ENSG00000289151, LINC00304, ANKRD11, CDK10, VPS9D1, ABR, SERPINF1, AC006435.1, PAFAH1B1, OR1A1, P2RX5, ZMYND15, CXCL16, DHX33, ENSG00000262099, BCL6B, KDM6B,
PER1, AURKB, AC015908.4, DNAH9, ENSG00000263684, HS3ST3A1, TTC19, ZSWIM7, SRP68P1, ENSG00000272815, FAM106C, AC104024.3, AC055811.3, EPN2-AS1, AC090774.2, USP22, AC068418.1, LINC02693, ENSG00000266673, ENSG00000265233, TUFMP1, KSR1, VTN, SLC46A1, SUPT6H,
SDF2, RAB34, MIR451B, MIR451A, AC104564.5, CPD, ADAP2, AC004147.3, CCL8, SLFN14, MRM1, MRPL45, CWC25, MIR4727, ENSG00000278918, KRT222, ENSG00000264058, KRT223P, KRT10-AS1, KRTAP2-4, KRT17, NKIRAS2, DNAJC7, MIR548AT, AC100793.4,
MIR6781, PTGES3L-AARSD1, RUNDC1, PTGES3L, MPP2, MEIOC, ENSG00000228782, ENSG00000291120, ENSG00000289599, AC004477.3, CBX1, MIR6165, SPOP, DLX4, ENSG00000249406, RPL7P48, PCTP, AC015813.1, DYNLL2, DYNLL2-DT, SEPTIN4, ENSG00000290039, RNVU1-34, GDPD1, DHX40,
CLTC, AC091271.1, ENSG00000267526, AC015923.1, PRR29-AS1, ENSG00000271779, RN7SL404P, ENSG00000266076, RPL36AP48, AC007448.3, PRKAR1A, ENSG00000283376, ENSG00000278972, ENSG00000230258, LINC00469, FDXR, UNC13D, RNF157, SNHG16, AC015802.4, TK1, AFMID, CEP295NL, AC100788.1, AC116025.2,
LOC101928855, PDE6G, MAFG, MILIP, DUS1L, AP000915.1, LINC01904, ENSG00000263396, LOC100129774, ENSG00000264150, SMCHD1, CBX3P2, AP001011.1, AP001120.5, PTPN2, ENSG00000267032, AP005131.2, AC006557.3, ABHD3, ENSG00000264289, SLC35D4, TTC39C, OSBPL1A, PPIAP57, SLC25A52,
RNF138, ENSG00000265008, WBP11P1, NOL4, AC104985.2, DTNA, MAPRE2, ZNF271P, MIR3929, TPGS2, AC110014.1, ZBTB7C, DYM, CXXC1, MEX3C, DCC, POLI, ENSG00000277324, ENSG00000267112, CCDC68, AC009716.1, ZNF516-AS1, ENSG00000279637, ENSG00000286296, AC010641.2,
LOC105372244, FZR1, MRPL54, FEM1A, AC005523.1, NRTN, FUT3, CLPP, AC011491.3, GPR108, MIR6791, MAP2K7, AC010336.1, ACTL9, ENSG00000275787, ENSG00000290821, OR7E24, CNN1, ZNF833P, ZNF433-AS1, FARSA, ENSG00000267598, YJU2B, DCAF15, AC011509.1,
ENSG00000269552, ENSG00000267241, CYP4F11, ENSG00000279977, MYO9B, OCEL1, ENSG00000269095, UNC13A, MAST3, PGPEP1, ELL, UPF1, COPE, DDX49, HOMER3, AC092067.1, ATP13A1, AC123912.2, LINC03103, FXYD3, FFAR3, LINC01531, TMEM147, TMEM147-AS1, ETV2,
SDHAF1, ENSG00000267142, AC067969.2, ENSG00000269519, MIR6719, PRX, SERTAD3, ZNF574, ENSG00000289115, ZNF180, ENSG00000236807, DMWD, ENSG00000269637, AC006262.3, ENSG00000278999, CABP5, SPACA4, AC026803.2, PIH1D1, ALDH16A1, LOC105372435, PTOV1, TBC1D17, AKT1S1, VRK3,
ZNF473, IZUMO2, POLD1, AC011473.1, LINC01530, ZNF83, LOC122539214, ZNF611, ZNF888, ZNF321P, ENSG00000268282, AC092070.1, ENSG00000270347, ENSG00000269842, CACNG7, PRPF31, TFPT, LENG8, LENG8-AS1, GP6, AC010327.8, AC010327.5, AC010327.7, ZNF581, ENSG00000266907,
ENSG00000267145, AC005498.1, ZNF772, ENSG00000268163, ENSG00000268266, ZNF274, RPL23AP79, ENSG00000269032, LOC100506274, YWHAQ, MIR3681HG, ENSG00000235411, AC012065.1, RAB10, OTOF, GTF3C2, GTF3C2-AS2, SPATA31H1, ENSG00000277035, RNA5SP89, SNORA10B, AL133247.1, KRT18P52, ENSG00000242272, RNU6-951P,
GALM, ENSG00000232518, ENSG00000229692, ENSG00000227028, ENSG00000273106, ENSG00000285542, ENSG00000228481, AC073283.2, MSH6, FBXO11, LOC100506235, ENSG00000226473, ACYP2, ENSG00000289065, TSPYL6, SPTBN1, RTN4, ENSG00000225226, ENSG00000233723, AC009970.1, REL, REL-DT, ENSG00000274769, ENSG00000212978, DEMA1,
LOC100422418, CCT4, RPS20P9, AC012368.1, AC007880.1, PPP3R1, AC017083.1, APLF, FBXO48, ENSG00000229948, LINC01816, TGFA-IT1, OR7E46P, AC007881.4, DGUOK-AS1, MTHFD2, KRT18P26, CTNNA2, SH2D6, ST3GAL5, ENSG00000232504, ENSG00000251974, KDM3A, LINC01943, ENSG00000225136,
IGKV1D-17, AC009237.15, ENSG00000204685, FAHD2B, ENSG00000279791, ENSG00000234169, RPL31, AC016738.1, LOC124900520, ENSG00000238250, AC064869.1, SULT1C5P, SULT1C4, NPHP1, MTLN, ENSG00000223973, PAX8, DPP10-AS3, AC073257.2, ENSG00000230993, LINC01941, MIR4783, RAB6C, RAB6C-AS1, RAB6D,
AC073869.5, ENSG00000290616, NCKAP5, ENSG00000228098, MANEALP1, ENSG00000237939, ENSG00000279166, ENSG00000276706, NR4A2, PKP4, CCDC148, PKP4-AS1, OR7E28P, RNU6-580P, BAZ2B, NOSTRIN, DHRS9, ENSG00000224553, ENSG00000232555, LNPK, AC074286.1, HNRNPA3, AC079305.3, MIR4444-1, NFE2L2,
PDE11A, ENSG00000237298, AC010680.5, NUP35, ENSG00000231739, LINC01090, PMS1, ORMDL1, STAT1, ENSG00000278406, LINC01827, NIF3L1, PPIL3, CFLAR, KLF7, MIR7845, ENSG00000228111, RPE, FN1, ENSG00000230695, AC122136.1, AC098820.3, RPL31P14, TNS1, TMBIM1,
CATIP-AS2, RNU6-642P, STK16, GLB1L, TUBA4A, ENSG00000234193, FAM124B, ENSG00000279964, RNU6-451P, ENSG00000283202, ENSG00000283312, LINC00471, AC017104.6, EIF4E2, TIGD1, MIR5001, ENSG00000242366, MROH2A, ENSG00000278593, AC064874.1, ENSG00000279484, GPR35, KIF1A, HDLBP, SEPTIN2,
CDC25B, AL133396.2, CDS2, ENSG00000215589, AL118505.1, SPTLC3, BFSP1, ENSG00000218902, SEC23B, ENSG00000230400, LOC124904963, LINC00656, DEFB116, ENSG00000236456, MAP1LC3A, PROCR, ARHGAP40, ENSG00000235088, SGK2, OSER1, OSER1-DT, SERINC3, DDX27, ZNFX1, ZFAS1,
SNORD12C, ENSG00000274760, ENSG00000277830, PEDS1-UBE2V1, PEDS1, LINC01270, ENSG00000279835, NFATC2, LINC01524, ENSG00000235415, AC006076.1, ENSG00000185834, GCNT7, GNAS, ENSG00000284985, PRELID3B, PHACTR3, BX640515.1, LINC00659, DIDO1, MIR124-3, MYT1, RBMX2P1, ASMER1, ENSG00000233236,
FDPSP6, ENSG00000231136, AP000146.1, ENSG00000279534, RNGTTP1, RWDD2B, ENSG00000234107, TCP10L, OLIG2, ENSG00000237945, ATP5PO, LINC01426, ENSG00000237646, HLCS, HLCS-AS1, AP001437.1, AP001437.2, ENSG00000205622, ENSG00000289445, GET1, ENSG00000227406, AF064866.1, MX2, ENSG00000184012, RIPK4,
ENSG00000289513, TFF1, RSPH1, RSPH1-DT, AP001625.2, WDR4, PDXK, PICSAR, MIR6815, C21orf58, AP000547.3, TPTEP1, CECR2, RPL8P5, AC007731.5, VPREB1, AC245060.5, ENSG00000234928, RN7SL268P, MIF, SNRPD3, GUCD1, GGT1, KIAA1671, ENSG00000231933,
AL049536.1, LOC124905171, ENSG00000289846, OSBP2, ENSG00000214125, ENSG00000230866, AL008723.1, FBXO7, ENSG00000236054, TIMP3, ISX, CSF2RB, ENSG00000231467, IL2RB, CDC42EP1, AL031587.4, CSNK1E, ENSG00000288106, LOC124905119, SNORD83A, MIEF1, TMA7B, ZC3H7B, PACSIN2, TTLL1-AS1,
PARVG, AL031595.2, LINC00207, Z82243.1, ENSG00000235159, ENSG00000289044, ENSG00000232897, MIR3667HG, MOV10L1, AL034546.1, TUBGCP6, ENSG00000288871, SBF1, ENSG00000253049, SETMAR, GRM7-AS3, ATG7, AC087591.1, EAF1, METTL6, DPH3, OXNAD1, AC010139.1, SLC4A7, LINC01980,
OSBPL10-AS1, CNOT10, ENSG00000223899, AC007483.1, CBX3P10, RNU6ATAC4P, XYLB, LOC105377035, RPL7AP83, CCDC13, ENSG00000227245, SNRK, ENSG00000234617, MIR138-1, ENSG00000226933, MAP4, IP6K2, CIMIP7, NICN1, ENSG00000283189, IP6K1, HYAL3, NAA80, IQCF4P, ENSG00000285749,
RFT1, CCDC66, IL17RD, SLMAP, ACOX2, CFAP20DC, ENSG00000243295, AC093418.1, ATXN7, SCAANT1, PRICKLE2-AS3, MITF, RN7SL418P, FOXP1, ENSG00000270562, LOC105377156, UBE2Q2P9, ENSG00000271266, PPATP1, POU1F1, ENSG00000241738, LINC01215, MORC1, DIMT1P1, PLCXD2,
RMP64, NEPRO-AS1, NAA50, H2BP3, AC026341.1, AC092468.1, NR1I2, DAGARR, SLC41A3, PLXNA1, MCM2, TPRA1, DNAJB8-AS1, DNAJB8, GSTO3P, ATP2C1, TOPBP1, ENSG00000291042, HMGB3P14, FAIM, ENSG00000239207, ENSG00000178631, TRPC1, AC072028.1, AC018450.1,
GAPDHP47, TMEM183BP, P2RY12, ENSG00000250271, AC026347.1, AC084036.1, NMD3, LRRC31, SEC62, FHL1P1, RNU4-38P, AC026316.2, ENSG00000240704, ENSG00000236686, MIR7977, LOC124900560, DNAJC19, SOX2-OT, AC083801.2, AC092953.2, DCUN1D1, ENSG00000289859, HTR3E, EIF4G1, IGF2BP2,
ENSG00000283390, ENSG00000228952, LPP, LPP-AS2, MIR28, ENSG00000271483, ATP13A3, ENSG00000233058, XXYLT1-AS1, XXYLT1, MIR570, SDHAP2, AC128709.1, LOC105374308, AC128709.3, PIGG, ZNF721, SLC49A3, CTBP1-DT, AC105415.1, ZNF518B, ENSG00000287154, RPS7P6, ENSG00000251182, LOC101928622,
LOC124900893, TLR1, TMEM156, LINC02265, ENSG00000249216, RNU6-838P, ENSG00000250815, MRPL22P1, LOC124900175, UGT2B10, UGT2B11-AS1, ENAM-AS1, ANKRD17-DT, AREG, AC025244.1, ENSG00000249072, ANTXR2, PRKG2, ENSG00000252762, RPL7AP26, MAPK10, HSP90AB3P, FAM13A, SMARCAD1, SMARCAD1-DT,
AC096577.1, PPA2, GSTCD, INTS12, AC004067.1, KRT19P3, ELOVL6, PITX2, NDST4, SEC24D, LINC02502, SPRY1, HSPA4L, JADE1, PES1P1, AC015631.1, ENSG00000261268, SCOC, GAB1, HHIP, HHIP-AS1, ENSG00000279376, SNORD73B, FBXW7, MIR4453HG,
MIR4453, FHDC1, MAP9, ETFDH, C4orf46, NAF1, LOC391713, ENSG00000270336, PALLD, AC080188.1, ENSG00000198948, LINC01098, AC079766.1, ENSG00000250292, AC074194.1, ENSG00000283355, ENSG00000227765, CASP3, PRIMPOL, RNU4-64P, LOC101930028, IRX4, ENSG00000249116, LOC124901165, AC025187.1,
LINC01020, AC010451.1, AC122710.2, MIR4458, AC091838.1, LINC02212, ENSG00000279450, MIR4637, LOC124900945, LOC646012, LOC100421308, AC099517.1, AC022447.2, TMEM183AP2, ENSG00000248461, AC008964.1, ZBTB35, ENSG00000261604, ENSG00000188850, MRPS30, MRPS30-DT, LINC02106, AC034238.3, AC034238.2, CDC20B,
MIR449C, MTREX, DHX29, SLC38A9, AC008914.1, PDE4D, IPO11, AC010359.3, LOC124900198, RNU6-680P, ZBED3, ZBED3-AS1, PDE8B, KRT18P45, RNU6-211P, AC008434.1, ENSG00000251450, ATG10, HAPLN1, ENSG00000284078, AC074132.1, ARRDC3-AS1, ENSG00000251356, ENSG00000287180, ARB2A,
ARB2A-DT, CAST, AC020900.1, AC099487.1, LINC02115, EFNA5, ENSG00000272523, ENSG00000289260, ENSG00000249068, WDR36, AC008572.1, STARD4-AS1, KCNN2, FAM170A, ENSG00000289458, ENSG00000250602, ENSG00000250603, ENSG00000197536, ENSG00000283782, RAD50, GDF9, UQCRQ, HSPA4, ENSG00000279691, AC113410.4,
PPP2CA, MIR3661, ENSG00000270177, ENSG00000272772, AC005355.1, RNU6-456P, JADE2, RNU6-757P, SLC25A48, ENSG00000242683, UBE2D2, SRA1, PCDHB13, PCDHGB7, ARAP3, ARHGAP26, ENSG00000230789, KCTD16, ENSG00000249834, PCYOX1L, ARSI, RBM22, SMIM3, IRGM, AC011374.2,
HMMR, NUDCD2, LOC100128059, TLX3, ENSG00000275038, LOC105377727, ENSG00000213386, ENSG00000288737, AC110011.1, AC091393.2, CLTB, ENSG00000279821, ENSG00000248996, CANX, HMGB3P22, RPS15AP18, SERPINB9, ENSG00000232654, LOC105374901, AL158817.1, MIR5689HG, ENSG00000285639, NUP153, ENSG00000272269, TPMT,
KDM1B, SOX4, AL033539.1, ASS1P1, CMAHP, ENSG00000291336, H3C6, RNU6-502P, H2BC14, H2AC14, ZSCAN26, ENSG00000276302, OR2J2, OR2G1P, OR2U2P, LINC01015, TMEM183AP1, TRIM39, HCG18, RN7SKP186, MUCL3, CLIC1, HLA-DQA1, HLA-DQB1, CUTA,
SYNGAP1, AL122034.1, TBC1D22B, TMEM217, TMEM217B, CCDC167, ENSG00000278745, ENSG00000124593, PRICKLE4, TBCC, MIR6780B, SUPT3H, RHAG, ENSG00000226803, LINC00680, AL646090.2, SLC25A6P6, EEF1A1, ENSG00000285401, LCAL1, AL078599.2, RPL3P7, OSTM1, NR2E1, RNY3P11,
GPR6, ENSG00000220506, LOC101927664, LINC02518, ENSG00000218233, AL512283.3, RNF217-AS1, HDDC2, NCOA7, RN7SKP56, MTCL3, ENSG00000255330, AL034349.1, LOC100421775, STX7, VNN2, AL355881.1, PDE7B, ENSG00000218499, ENSG00000272446, FILNC1, ENSG00000270655, PHACTR2, PLAGL1, SF3B5,
ENSG00000216475, ENSG00000280184, ENSG00000217824, PPIL4, IYD, SYNE1, ENSG00000275419, MIR1273C, ARID1B, SRP72P2, ENSG00000276960, LOC124901499, AL137005.1, RPS6KA2-IT1, ENSG00000226445, RPL12P23, AC093627.7, CHLSN, ENSG00000290673, RNU6-218P, ZDHHC4, AC007128.2, AC011287.1, ITGB8, ABCB5,
CDCA7L, IL6, CCDC126, AC003087.1, GARS1, ENSG00000196295, AQP1, SLC25A5P5, ENSG00000229358, ENSG00000228770, MATCAP2, INHBA, GLI3, TUBG1P, ENSG00000271586, PPIA, ENSG00000251378, AC020743.1, GRB10, ENSG00000280890, ENSG00000230564, ENSG00000232727, ZNF138, ZNF273, ASL,
RABGEF1, MIR4650-1, ENSG00000291153, PMS2P4, ENSG00000223948, ENSG00000270694, POM121, AC211476.2, PMS2P7, STAG3L3, EIF4H, GTF2IP1, PMS2P2, STAG3L1, GSAP, ENSG00000273341, ENSG00000223514, ENSG00000235243, AC003991.1, ENSG00000228928, RNU6-274P, ENSG00000105793, ENSG00000280440, CHCHD4P1, SAMD9L,
HEPACAM2, ENSG00000231170, DLX6, PCOLCE, RN7SKP54, RNU6-1104P, PRKRIP1, NAPEPLD, ENSG00000236848, ENSG00000289956, PMPCB, ATXN7L1, NAMPT, NAMPT-AS1, DUS4L, COG5, DUS4L-BCAP29, CBLL1, CBLL1-AS1, DLD, LOC105375448, SMIM30, CAV2-DT, AC004946.1, AC004888.1,
RNU7-154P, AASS, ENSG00000234418, ENSG00000226636, ENSG00000223595, ASB15, MIR592, AC000123.1, ENSG00000279265, SND1, ENSG00000240790, ENSG00000242162, ENSG00000238072, SSMEM1, CALD1, TMEM140, FAM180A, RPS17P12, ENSG00000214815, RNA5SP248, ENSG00000289788, AGK-DT, SSBP1, WEE2-AS1, TRBV8-1,
TRBV10-1, TRBV10-2, TRBV14, TRBV15, TRBV24-1, ZYX, FAM131B-AS2, OR2A25, AC006974.1, RNY1, GHET1, RHEB, ENSG00000290095, ENSG00000239911, ACTR3B, ENSG00000289146, EN2, EN2-DT, RNF32-DT, RNF32-AS1, ENSG00000280266, RPL21P76, CLN8, CLN8-AS1, KBTBD11-OT1,
MIR7160, AC245164.2, LOC105377797, ENSG00000291048, LOC105379224, ENSG00000284717, LINC03022, AC104964.2, RP1L1, MIR598, LOC101929269, OR7E158P, DLC1, SLC7A2, ASAH1, PSD3, DOK2, CHILL1, ADAM7-AS2, AC091185.1, BNIP3L, SDAD1P1, MIR6843, ELP3, INTS9,
HMBOX1, KIF13B, RNU6-1218P, AC026979.4, GSR, RNU6-663P, BUD31P1, AC091182.2, AC137579.1, ENSG00000270865, ENSG00000248585, AC087362.1, FGFR1, ENSG00000254067, ENSG00000276685, ENSG00000290028, ENSG00000253330, ENSG00000233858, NREPP2, XKR4, AC113143.1, KRT8P3, AC091173.1, ENSG00000254119, ENSG00000253894,
SGK3, RNU7-102P, EYA1, ENSG00000253124, LY96, CHMP4C, SNX16, LINC02235, TRIQK, TMEM67, FSBP, ENSG00000253468, RNF19A, ZFPM2, LINC01609, EXT1, AC021733.4, MTBP, MRPL13, ENSG00000250290, HAS2-AS1, AC037486.1, SACK1A, ATAD2, ENSG00000254294,
RN7SL329P, GSDMC, LOC124902027, TMEM71, ZFAT-AS1, ENSG00000276140, ENSG00000277732, DENND3, DENND3-AS1, SLC45A4, GPR20, ENSG00000289477, LY6K, AC083841.3, ZNF623, AC109322.2, HSF1, BOP1, RN7SL395P, ZNF34, AL449043.1, SMARCA2, ENSG00000214190, PDCD1LG2, PTPRD-AS1,
ENSG00000227138, RN7SL849P, AL162386.2, AL137017.1, FREM1, AL512643.2, ENSG00000234297, TTC39B, HAUS6, PLIN2, C11orf98P1, TUBB8P1, ENSG00000236796, ASS1P12, ENSG00000231991, RNU4ATAC11P, SPATA31G1, MIR4667, ZCCHC7, LOC105376034, ENSG00000239986, MYO5BP2, RNU6-445P, RNU6-1035P, AL162726.1,
ENSG00000290551, ISCA1, ENSG00000290644, SLC71A2, AL161729.2, LOC112268039, SLC71A3P, ENSG00000224001, ACTL7A, INIP, ZNF883, ENSG00000291094, RNF183, RGS3, AL138895.1, TRIM32, ASTN2, PHF19, OR1L3, AL162724.1, LOC613206, NR6A1, ST6GALNAC6, ST6GALNAC6-1, PIP5KL1,
SH3GLB2, ENSG00000224307, LOC124900275, LOC105376292, ENSG00000289933, NUP214, MED27, TTF1, GFI1B, FCN1, PAEP, QSOX2, PHPT1, ENSG00000288873, RNF208, AKAP17A, ENSG00000289620, ENSG00000223571, MIR6089, LINC03112, ASS1P4, RNU6-114P, RNU6-800P, ENSG00000282840, PIGA,
AP1S2, ENSG00000289237, CDKL5, PDHA1, FTH1P29, MIR1587, PPP1R2C, FDPSP5, LOC100420084, SSX1, VN1R110P, HDAC6, GRIPAP1, MAGIX, SYP-AS1, HUWE1, TSR2, ZXDB, TEX11, JPX, ENSG00000274430, ENSG00000276784, ZCCHC13, ENSG00000232332, ATRX,
CORO1CP1, SH3BGRL, HMGN5, TAF7L, ENSG00000234886, BEX1, TCEAL7, RNF128, PSMD10, ATG4A, RBMXL3, ENSG00000237458, UBE2A, ENSG00000237757, TMEM255A, GPC3-AS1, SMIM10L2B, RNA5SP517, FMR1NB, EOLA1, ENSG00000241489, EOLA1-DT, RNU6-383P, CSAG1, MAGEA12,
CSAG4, PNMA5, ATP6AP1, ELOCP24, IL9R
